# D-arabinose 1-dehydrogenase [NAD(P)+] activity

Organism: Saccharomyces cerevisiae S288C
Source: Gene Ontology annotations
Aspect: molecular function
Evidence codes: IBA biological aspect of ancestor; IDA direct assay; IEA electronic annotation; IMP mutant phenotype; RCA reviewed computational analysis

Catalysis of the reaction: D-arabinose + NAD(P)+ = D-arabinono-1,4-lactone + NAD(P)H + H+.

Genes annotated directly (2):
- ARA1 (D-arabinose 1-dehydrogenase (NAD(P)(+)) ARA1): enables, IDA PMID:9920381; IEA; RCA (part of dehydro-D-arabinono-1,4-lactone biosynthetic process; occurs in cytosol; has input NAD(P)(+); has input D-arabinose; has output NAD(P)H)
- ARA2 (D-arabinose 1-dehydrogenase (NAD(P)(+)) ARA2): enables, IDA PMID:17097644; IMP PMID:17097644; IEA; IBA

Identifier: GO:0045290
Parent terms: is a oxidoreductase activity, acting on the CH-OH group of donors, NAD or NADP as acceptor
Child terms with annotated genes: D-arabinose 1-dehydrogenase (NAD+) activity (2); D-arabinose 1-dehydrogenase (NADP+) activity (1)
